Transcription factor: SMAD1 (SMAD family member 1)
Species: Homo sapiens
Database: ChEA3 tissue library, breast
Content: genes co-expressed with the factor in samples of this tissue

Co-expressed genes (300):
TUBA8, CIMAP1A, TSPAN32, TMCC2, TSPAN18, LHFPL3, RP11-39C10.1, SPNS3, IGSF22, ALG1L2, RP11-509P12.1, RP11-312A15.1, RP11-589C21.1, AC097374.2, RP11-349A22.2, XKR3, RP4-764D2.1, RIPPLY1, OR11G2, IL18RAP, DPRXP7, NACAP5, RP11-453N3.1, RP1-278E11.3, RFC5P1,
RP11-15J23.1, REXO1L9P, CELF2, RP11-810F22.1, RP11-1437A8.7, RP11-23E10.7, RP11-40F6.1, CYMP, RP11-476I15.5, RP4-809F18.1, RP11-551G24.3, RP11-292K15.2, OR52Y1P, HOXB2, RP11-383G10.1, RP11-93B21.1, CACNB1, IGHVIV-44-1, CTB-164L20.1, CHEK2P4, FAM166AP1, LL0XNC01-37G1.2, LRIT2, DDX11L16, RPS27P5,
ARF1P1, KRTAP22-1, RP11-728L1.1, OR4G11P, RP11-16P20.2, RP11-266E8.2, DNAJB8, TUBB4BP5, GU182343.1, BEAN1, RP11-17M15.2, NOC2LP2, OCA2, OR5BC1P, GAPDHP53, KRT43P, FAM47C, RPL23AP73, TRIM51CP, RP11-342M3.2, RP5-1068B5.1, RP5-933K21.2, DPPA5, KRT19P3, USP17L3,
MPTX1, CDK2AP2P3, IQCF2, AC130709.1, PRG2, AL672296.1, CH507-254M2.4, MC3R, SLC25A6P6, KRT8P46, LIN28AP1, OR4F14P, LL22NC03-23C6.12, RP11-702L6.1, VENTXP2, RP11-583F24.6, RP11-598O12.1, OR5AN2P, RP11-882I15.1, TMEM105, CTD-2356P16.6, ZNF215, KNCN, CYP1D1P, OR8J2,
AC006355.3, OPN1LW, RP11-562I5.1, RP11-506B6.5, RP11-169E6.3, MTCO2P7, PRAMEF28P, CH17-39B16.2, AC023347.2, SALL1P1, TRIM64C, ATP5MC1P7, SNX19P2, PGAM4P1, TRIM68, COQ5, OR2M4, RP11-177C12.4, OR2U1P, RPS19P6, SHPK, CTA-714B7.4, RP11-392L5.2, OR4D8P, CDCA4P2,
ZNF734P, ARHGAP44, LDHAL6B, RPL17P3, UBTFL5, MRPL15P1, FAM181B, AKIP1, RP5-884C9.3, RP5-926E3.1, RP11-68E19.1, ILF2P2, ACR, EIF3KP2, HIPK2, ASH2LP1, COLGALT2, CNDP2, CTD-2535P7.2, IRF2, AC073551.1, RP11-467J12.3, MTCYBP17, OR1R1, WDR82P1,
FAM163B, PGAM1P12, CACNG3, RP11-299H22.3, RPS26P30, SLC9A3P3, RP11-321E2.11, PGAM1P1, OR4K8P, MTATP6P27, KRTAP6-3, CTD-2195M15.1, RP11-959F10.4, RP11-45J1.1, LILRA3, PMPCAP1, CTC-394G3.2, IQSEC3, ODF1, PKMP5, RP4-738P11.4, RP11-632K20.6, MTCYBP20, C19orf67, RP11-696F10.1,
DHX9P1, SGCD, DUTP7, OR4F16, OR4F29, DEFB115, CABYRP1, TFDP3, RPSAP11, RPL7AP25, MESTP3, CSNK1A1P1, RPL36AP29, RP4-800O15.3, SCN11A, OR2V2, AC080125.1, RP11-119J18.1, NAIF1, RP11-294C11.10, RP11-463H24.1, RP11-322E11.1, IGHV7-56, OR9K2, CCM2,
CAP2P1, IGKV1-37, OR52K1, MRPS21P9, RPL13P4, CABYR, REXO1L12P, CEP89, OR7D4, ZFP2, FMO10P, RP11-77I22.4, CIAPIN1P, LLNLR-285B5.1, PTGER4P2, GUCY1B1, ZNF461, OR1D3P, MTCO1P7, OR13H1, ALG1L8P, AF013593.1, IGKV1D-37, OR4K2, RP11-77B22.1,
BMP6, MYBPHL, SMIM9, RP3-412A9.15, RP11-65E22.2, OR4A46P, RP11-723O4.3, RP1-161N10.1, RP11-90K18.1, FAM86C2P, RP11-261C10.8, CD1B, KB-1572G7.4, RP11-402G3.6, RP1-28C20.1, CES5A, ADGB, MCPH1, HM13, IQCF4P, CTB-31C7.3, RP5-1189B24.1, BTBD19, LRRC8D, HTR2A,
AVPR2, ZNF542P, SLC2A3P1, MTATP6P9, GP9, DAB2, RHBDD1, RP4-614C10.4, LEPROT, IQCF5, FLT1P1, ARHGAP6, LGALSL, SAMD14, AC130464.1, RABGAP1L, NFASC, RPL17P1, RPL7P44, KIF1C, SCFD2, KLF3, CTA-246H3.8, RP11-364B6.2, MAPRE2,
DDX11L5, LRRC8B, BEST3, RP11-159H10.1, GUCY2EP, AC006499.1, RP11-579D7.8, RP11-293B20.2, PDCD1, RSU1, PIEZO1P2, KSR1, MRGPRD, AC016907.2, RP13-539F13.2, QTMAN, GBP7, PRKAR2B, KIF18BP1, ACTN4P2, RP11-466F5.9, RP11-544M22.13, LCA5, OR4K3, MYCT1
